MP:0011471 decreased urine creatinine level
Mus musculus, Enrichr library MGI Mammalian Phenotype 2017

Set type: genes associated with a phenotype

Genes (18):
Adcy6, Agtr1a, Bcat2, Clcn5, Gatm, Hc, Hras, Hsd11b2, Kcnj10, Myh1, Nfe2l2, Ppp3ca, Scube3, Slc12a1, Slc14a1, Sptssb, Umod, Upk2
